microRNA set: hydroxyacid-oxoacid transhydrogenase activity (GO:0047988)
Species: Mus musculus
Database: miEAA, GO Annotations indirect mature

microRNAs (1):
- mmu-miR-181a-5p
